Gene set: Novel Jun Dmp1 Pathway WP3654
Species: Mus musculus
Database: Enrichr library WikiPathways 2024 Mouse
Set type: genes taking part in a curated pathway
Resource: https://www.wikipathways.org/

Genes (25):
Nras Araf Junb Arf1 Dmp1 Rras Trp53 Jun Map2k1 Ets1 Raf1 Map2k2 Kras Ets2 Fos Mapk1 Braf Hras Ccnd1 Rb1 Mdm2 Cdkn2a E2f1 Myc Mapk3
